Steroid biosynthesis
Danio rerio, FishEnrichr library KEGG 2019

Set type: genes taking part in a curated pathway

Genes (19):
cel.1, cel.2, cyp24a1, cyp27b1, cyp2r1, cyp51a1, dhcr24, dhcr7, ebp, fdft1, hsd17b7, lipf, lss, msmo1, nsdhl, sc5d, soat1, sqlea, tm7sf2
